# PMC7426400-Data Sheet 1.docx-19-ATF1 ATF1

Organism: Homo sapiens
Source: Enrichr library Rummagene transcription factors
Set type: gene sets mined from supplementary tables of open-access papers
Resource: https://rummagene.com/

Genes (11):
CHD4 EGR1 FOS GATA1 IRF3 MYBL2 NR2F2 RXRA SREBF2 TAL1 YY1

Study: PMC7426400
